Organism: Homo sapiens
Source: Biocyc, Enrichment Map gene sets

Genes (3):
GOT1, MDH1, MDH2

Pathway: malate-aspartate shuttle
Identifier: MALATE-ASPARTATE-SHUTTLE-PWY
